# WP_PHASE_I_BIOTRANSFORMATIONS_NON_P450

Organism: Homo sapiens
Source: MSigDB 2026.2.Hs, WikiPathways

Phase I biotransformations non P450

Members (8):
ESD, PON2, CES1, PON3, CES2, LIPA, CES5A, PON1

Exact source: WP136
